# ZNF25 (zinc finger protein 25)

Organism: Homo sapiens
Source: ChEA3 tissue library, other lower GI
Content: genes co-expressed with the factor in samples of this tissue

Co-expressed genes (300):
ZBTB33 BMI1 TIGD7 GNPDA2 QKI FBXO11 TRPC1 CCNJ ZNF354C ZDHHC17 ZNF449 ATAD1 PRKAR1A FKTN CBFB ZBTB6 ERGIC2 SLC36A4 BBS10 RANBP6 CGGBP1 CHIC1 DDX6 ETAA1 RNF139
RB1 MTX3 MANEA PURB BPNT2 WDR26 TRAPPC6B POLI GABPA SS18 IPO7 LYSMD3 TMEM263 EPM2AIP1 RNF146 SOCS4 ZFP1 BCLAF1 FAM8A1 EFCAB7 ZBTB26 POT1 ZXDB SMARCAD1 CALM2P2
TAS2R20 TUBE1 ZBTB1 KLHL9 CATSPERE PTAR1 FAM13B NUFIP2 SLC25A36 IGIP ZNF770 MYSM1 IMPACT GTF2A1 PRKD3 DCUN1D4 DCAF17 RBMS1 MAP4K5 KATNAL1 GOLT1B UBE2D3 ZHX1 FHIP2A HAUS6
IFT80 TTC14 TMX3 TRUB1 NEDD1 SMIM13 ZFP28 SLC35A5 BNIP2 HECTD2 PPP2R5E SFPQ SYNCRIP TRAPPC13 SLC22A15 WDR35 UBA3 RAB5A RP3-468K18.6 CRYZP1 MOSPD2 SGPP1 TNPO1 TMEM106B STAM2
TMEM123 TMED8 GOPC PPP1CB ZNF17 JMY ATF2 ZNF146 FMR1 GPR180 PCMTD2 DIMT1 PAN3 NDFIP1 RWDD4 PIGK PPP3R1 RP3-382I10.7 TNKS2 RIMOC1 RBAK ELMOD2 TAF5 UBE2D1 CTD-2623N2.3
SPATA31H1 TASOR CTC-493P15.2 CDC50A INTS2 ZNF117 ABCE1 SLC30A6 PPP3CB SMARCA5 RP11-526D8.11 NR1D2 MOB1B RBM26 ZNF182 BIVM ZNF300 DPY19L2P1 MIS12 UBA5 RRM2B MAP3K7 UBE2Q2 FRS2 MBTD1
CEP120 RAB11FIP2 USPL1 CNOT6 ADAM10 ATG4C TRMT1L NFYB FAM76B SLC25A40 TBC1D15 VN1R83P ZNF624 CEP85L POLR2M LONRF1 RMP64 NMD3 ZNF107 PTPN11 MAP3K2 NXT2 SLC25A46 SIRT1 AC069282.6
CCDC82 AP1S2 PCMTD1 SPCS3 ZBTB41 LTN1 AC008914.1 YAP1 UHMK1 LEMD3 MARCHF7 YTHDC2 CPNE3 MICU2 ZNF24 FBXL3 RBM18 MARCHF5 TRIM23 ZMYND11 MSANTD2 VAMP4 MSL2 XPO1 FOXD4L5
FBXO3 RCHY1 TBCEL ARPP19 RP13-210D15.8 ZRANB2 CACNA2D1 MINDY3 PDE6C AKAP11 ZNF655 ZNF184 IKZF5 OSBPL8 MFAP3 SNX14 GNAQ ZFP69 SRSF10 FGFR1OP2 EXOC5 PAIP1 ZBTB21 RCBTB2 LZTFL1
ANKRD13C PRDM10 TIA1 ERI1 PLEKHA8 SAR1A SLC30A9 RP11-210N13.1 TRIM60P18 ATP11C SLC19A2 ORMDL1 TAS2R14 ZBED8 GOLGA8J VPS26A ZNF41 C18orf54 ZBTB11 BTBD1 PTPN12 TMED10 RBM27 RP11-192M23.1 C2CD5
RP11-686D22.3 WDR36 PDCD6IP PCNP CDC27 RBBP9 MBLAC2 MFN1 TRIM33 ZFAND5 AACSP1 B3GALNT1 MTMR6 CTD-2561J22.2 HSPA13 GXYLT1 NFYA MIER1 ZNF441 ZNF12 DDX17 INTS6L FBXO30 YIPF6 ZNF92
ZKSCAN8 GTF2H2C_2 CERT1 LRRC70 OXR1 EIF3EP1 UBXN7 RP11-488L18.4 SCOC PEX3 RAD23B UBE2E1 FAM199X PATE2 RP11-611L7.2 ZNF510 HCFC2 MAPK8 HS2ST1 UBA6 CBR4 ALG6 DCK FAR1 HLTF
